# finasteride

Organism: Homo sapiens
Source: DSigDB
Evidence: approved drug, ChEMBL activity

Targets (5):
- CYP1A2 (cytochrome P450 family 1 subfamily A member 2)
- CYP2D6 (cytochrome P450 family 2 subfamily D member 6 (gene/pseudogene))
- CYP2C19 (cytochrome P450 family 2 subfamily C member 19)
- CYP2C9 (cytochrome P450 family 2 subfamily C member 9)
- CYP3A4 (cytochrome P450 family 3 subfamily A member 4)
